Organism: Drosophila melanogaster
Source: FlyEnrichr library GO Biological Process GeneRIF
Set type: genes linked to the term through PubMed papers that mention both

Genes (28):
p53 mir-11 DCP1 BEAF-32 flfl EcR E2f1 cpb PGRP-LF mir-998 et CYLD Tak1 prd CycE Egfr ago sesB Sik2 Smurf AGO1 Pten 192347 hpo Sik3
cpa slmb lnr

Gene set: negative regulation of programmed cell death (GO:0043069)
